hyperandrogenism; polycystic ovary syndrome
Homo sapiens, Harmonizome dataset GAD Gene-Disease Associations

disease cluster belonging to disease group metabolic (Genetic Association Database)

Set type: disease
Association: gene-disease associations curated from genetic association studies
Measurement: genetic association by data aggregation from genome-wide association and other genetic association studies

Genes (7):
CYP17A1, LHCGR, CYP11A1, GNRH1, ACE, FSHR, AKR1C3
